postsynaptic density organization
Sus scrofa, Gene Ontology annotations

A process that results in the assembly, arrangement of constituent parts, or disassembly of a postsynaptic density, a region that lies adjacent to the cytoplasmic face of the postsynaptic membrane at excitatory synapse.

Identifier: GO:0097106
Synonyms: post synaptic density organization; post-synaptic density organization; postsynaptic density organisation; PSD organization
Parent terms: is a postsynaptic specialization organization
Child terms with annotated genes: postsynaptic density assembly (5); postsynaptic density protein 95 clustering (2); maintenance of postsynaptic specialization structure (8)
Aspect: biological process
Evidence codes: IBA biological aspect of ancestor; IEA electronic annotation

Genes annotated directly (2):
- TMEM108 (transmembrane protein 108): involved in, IBA; IEA
- CNTNAP1 (contactin associated protein 1): involved in, IEA

Further genes annotated to more specific terms (15):
A0A287A4G3, C1QL2, C1QL3, CADM1, DLG1, DLG2, LRRC4, MPP2, NLGN1, NRXN1, NRXN3, PRICKLE1, SHANK1, SYNGAP1, TANC2
